# ZBTB22 (zinc finger and BTB domain containing 22)

Organism: Homo sapiens
Source: ChEA3 tissue library, brain
Content: genes co-expressed with the factor in samples of this tissue

Co-expressed genes (300):
GNB1, PRRC2A, SREBF2, TMEM132A, RUSF1, SBF1, GDI1, PSAP, SCAF1, CADM4, CLIP2, MEGF8, CACNG7, ZC3H7B, TSSK5P, PIP4K2B, BAG6, PRKCSH, TESK1, USP5, AP2B1, PLD3, ATN1, NYAP1, EVI5L,
GNAS, ATXN7L3, ADD1, AP2A1, IRF2BP1, NLGN2, FAM131B, ADGRB2, FKBP8, TAOK2, ANAPC2, LLGL1, GRINA, GRK2, MAZ, LRRC4B, CELF3, FADS2, PTPA, EEF2, UBA1, RUSC2, NFE2L1, CIC, TNPO2,
ATP6AP1, PITPNM1, PDZD4, TMEM259, USP20, ABCA3, BTBD2, INTS1, BSG, DNAJC5, NUCB1, SGSM2, TTYH3, ADGRL1, ARFGAP1, NISCH, FBXL19, DGCR2, ANXA6, ISY1-RAB43, GSK3A, GIT1, CLSTN3, BRSK1, DLG4,
PLPPR2, CTIF, ARHGDIA, CLPTM1, PEA15, STRN4, HDAC5, FAM219A, RIMS4, L1CAM, CAPN1, NDST1, PTPRS, KIF1A, NRXN2, APLP2, PPP2R5B, FSCN1, USF2, ITM2C, SEPTIN3, APC2, GGT7, APBB1, PALM,
FASN, MGRN1, PPP1R9B, SNN, KLHDC3, MTSS2, HK1, POLR2A, GPC1, MAPK8IP1, RAPGEF1, GRIK5, APP, CEP170B, AP2M1, RAB5C, KLC2, MLF2, SLC9A3, PNPLA6, PPFIA3, EEF1A2, FAM168A, AKT1, AGRN,
SDC3, TRIM28, MAPK8IP3, PIP5K1C, TUBB2A, IGLON5, CARM1, RAI1, STMN3, OGFR, TLE5, PRKACA, ATP2A2, NUMA1, PKN1, LMTK3, NEURL4, DAB2IP, PLXNB2, SAMD14, CLSTN1, ARHGEF17, SV2A, SLC22A17, ARHGEF2,
CDC42BPB, DIRAS1, SYNGAP1, B4GALNT4, TFE3, PODXL2, SEPTIN5, MTCH1, TMEM63B, CCAR2, MAPRE3, MAPT, CAMSAP3, MINK1, CNTFR, NSMF, APLP1, PRRC2B, SCRN1, SCAMP5, LRP1, TIMP2, ZNF358, GPRIN1, PRR36,
FZR1, ACAP3, CELSR2, RAB1B, CD99L2, NACC1, TMEM151B, DCTN1, CIRBP, ARHGAP33, SNRNP70, CELSR3, PPP6R1, LHFPL4, MAP4, DNAJB2, ARF3, GPSM1, GPR162, C14orf132, TBKBP1, ATP13A2, ZMIZ2, ATP1A3, GANAB,
EXOC7, PLXNB1, NDFIP1, ARF5, ACADVL, PRR12, MGAT3, DTX3, PACS1, TMEM94, HNRNPL, KIF3C, TTBK1, CHPF, SH3BP5L, THRA, KIFC2, TOM1L2, DUSP8, TMEM240, SEZ6L2, RHOB, CNIH2, SUN2, SPTBN2,
OGDH, DDR1, PYGB, GTF2IP4, NCS1, NOMO1, CALM3, WDR6, AGAP3, MTCL2, OBSL1, DVL1, ACTR1B, U2AF2, SEPTIN9, FLOT1, ACTL6B, SARAF, IGSF8, MAP3K10, UPF1, JPH4, WDR82, DKK3, RIMS3,
SH3GLB2, OLFM2, NBL1, REEP2, HDAC10, PHF1, ABHD8, SMG5, CDK16, ZER1, SENP3, SPEG, VSTM2L, LASP1, IP6K1, LDB1, CAPNS1, ACO2, CDK5R1, SLC32A1, RALGDS, TRIM3, PLCG1, SCRT1, ARHGEF25,
GABBR1, MIB2, MEF2D, FAM168B, SEMA6B, TMEM59L, MLLT6, FURIN, PCDHGC3, CD81, RAB11FIP3, SYT13, SHC2, GRAMD1A, PKD1P1, MMP15, GPR45, ZNF865, ABR, SCARB2, ASPNAT, LENG8, ENTPD6, NOP9, PLXNA1
